GO term: solid phase of interstitial matrix
Species: Homo sapiens
Database: Gene Ontology annotations
Description: The solid compartment of the interstitial matrix, including interstitial collagens such as fibrillar and fibril-associated collagens and non-collagenous glycoproteins like fibronectin and elastin.
Identifier: GO:0140151
Parent terms: is a external encapsulating structure; part of interstitial matrix
Child terms with annotated genes: non-collagenous component of interstitial matrix (182); collagenous component of interstitial matrix (25)
Aspect: cellular component
Evidence codes: IEA electronic annotation

Genes annotated directly (3):
- COL1A2 (collagen type I alpha 2 chain): located in, IEA
- FN1 (fibronectin 1): located in, IEA
- TNXA (tenascin XA (pseudogene)): located in, IEA

Further genes annotated to more specific terms (202):
ABI3BP ADAMTSL3 ADAMTSL4 ADAMTSL5 ADIPOQ AEBP1 AMBN AMELX AMELY ANOS1 BGLAP BGN BMPER BSPH1 CCN1 CCN2 CCN3 CCN4 CCN5 CCN6 CDCP2 CILP CILP2 COCH COL10A1
COL11A1 COL11A2 COL12A1 COL14A1 COL16A1 COL18A1 COL1A1 COL20A1 COL21A1 COL22A1 COL24A1 COL26A1 COL27A1 COL2A1 COL3A1 COL5A1 COL5A2 COL5A3 COL6A1 COL6A2 COL6A3 COL8A1 COL8A2 COL9A1 COL9A2
COL9A3 COMP CRELD1 CRELD2 CRIM1 CRISPLD2 CTHRC1 DCN DMBT1 DMP1 DPT DSPP ECM1 EDIL3 EFEMP1 EFEMP2 EGFLAM ELN ELSPBP1 EMID1 EMILIN1 EMILIN2 EMILIN3 EYS FBLN1
FBLN2 FBLN5 FBLN7 FBN1 FBN2 FBN3 FGA FGB FGG FGL1 FGL2 FNDC1 FNDC7 FNDC8 GAS6 GLDN HMCN1 HMCN2 HSPG2 IBSP IGFALS IGFBP1 IGFBP2 IGFBP3 IGFBP4
IGFBP5 IGFBP6 IGFBP7 IGFBPL1 IGSF10 KCP LGI1 LGI2 LGI3 LGI4 LOX LOXL1 LOXL2 LOXL3 LOXL4 LRG1 LTBP1 LTBP2 LTBP3 LTBP4 LUM MATN1 MATN2 MATN3 MATN4
MEPE MFAP1 MFAP2 MFAP3 MFAP4 MFAP5 MFGE8 MGP MMRN1 MMRN2 MXRA5 NDNF NELL2 OIT3 OTOG OTOL1 PCOLCE PCOLCE2 POMZP3 POSTN PXDN PXDNL RELN RSPO1 RSPO2
RSPO3 RSPO4 SBSPON SLIT1 SLIT2 SLIT3 SMOC1 SMOC2 SNED1 SPARC SPARCL1 SPON1 SPON2 SPP1 SRPX SRPX2 SVEP1 TECTA TECTB TGFBI THBS1 THBS2 THBS3 THBS4 THSD4
TINAG TINAGL1 TNC TNFAIP6 TNN TNR TNXB TSPEAR VCAN VIT VTN VWA1 VWA2 VWA3A VWA3B VWA5A VWA5B1 VWA5B2 VWA7 VWCE VWDE VWF ZP1 ZP2 ZP3
ZP4 ZPLD1
